YKT6 (Homo sapiens): relations recorded in MSigDB transcription factor motif sets

YKT6 has its expression controlled by ELK1; GABPA; GABPB2.